GO term: RNA polymerase I core factor complex
Species: Gallus gallus
Database: Gene Ontology annotations
Description: A RNA polymerase I-specific transcription factor complex that is required for the transcription of rDNA by RNA polymerase I. In yeast the complex consists of Rrn6p, Rrn7p, and Rrn11p.
Identifier: GO:0070860
Parent terms: is a RNA polymerase I transcription regulator complex
Aspect: cellular component
Evidence codes: IBA biological aspect of ancestor; IEA electronic annotation

Genes annotated directly (1):
- TAF1B (TATA-box binding protein associated factor, RNA polymerase I subunit B): part of, IEA; IBA
